Organism: Homo sapiens
Source: Gene Ontology annotations
Aspect: biological process
Evidence codes: ISS sequence or structural similarity

Genes annotated directly (1):
- WASHC4 (WASH complex subunit 4): involved in, ISS

GO term: nuclear envelope budding
The process by which large macromolecular complexes are budded through the inner nuclear membrane, into the perinuclear space, thus acquiring a membrane envelope. The enveloped particle fuses with the outer nuclear membrane and is released into the cytoplasm.
Identifier: GO:0140591
Parent terms: is a nuclear export
